# clathrin coat of trans-Golgi network vesicle

Organism: Homo sapiens
Source: Gene Ontology annotations
Aspect: cellular component
Evidence codes: IBA biological aspect of ancestor; IEA electronic annotation; NAS non-traceable author statement

A clathrin coat found on a vesicle of the trans-Golgi network.

Genes annotated directly (3):
- AP2A1 (adaptor related protein complex 2 subunit alpha 1): part of, NAS PMID:12036598
- NCALD (neurocalcin delta): part of, NAS PMID:11964161
- SYNRG (synergin gamma): part of, IBA; IEA

Genes annotated directly: part of, IEA (4):
CLTB CLTCL1 CLTC CLTA

Further genes annotated to more specific terms (12):
CLBA1, AP1B1, AP1G2, SLC18A3, AP1M2, AP1G1, AP1S2, AP1S3, AP1S1, AP2B1, AFTPH, AP1M1

Identifier: GO:0030130
Synonyms: clathrin coat of TGN vesicle
Parent terms: is a clathrin vesicle coat; part of Golgi apparatus; part of trans-Golgi network transport vesicle membrane
Child terms with annotated genes: AP-1 adaptor complex (13)
